MP_RHEUMATOID_ARTHRITIS
Mus musculus, MSigDB 2026.2.Mm, Mammalian Phenotype Ontology

an autoimmune response that primarily affects connective tissue; it also results in chronic inflammation of the joints, especially of the hands and feet and may also cause inflammation of the tissue around the joints, as well as other organs in the body

Exact source: MP:0003561

Members (6):
- Il6st (interleukin 6 signal transducer)
- Tnf (tumor necrosis factor)
- Zap70 (zeta-chain (TCR) associated protein kinase)
- Il1rn (interleukin 1 receptor antagonist)
- Ptger4 (prostaglandin E receptor 4 (subtype EP4))
- Ptpn6 (protein tyrosine phosphatase, non-receptor type 6)
